Organism: Macaca mulatta
Source: Gene Ontology annotations
Aspect: molecular function
Evidence codes: IEA electronic annotation

Genes annotated directly (1):
- IL33 (interleukin 33): enables, IEA

GO term: interleukin-33 receptor binding
Binding to an interleukin-33 receptor.
Identifier: GO:0002112
Parent terms: is a cytokine receptor binding
